LMO7 (Homo sapiens): relations recorded in curated interaction databases

LMO7 interacts with ABCA1 (HPRD) [PMID 16192285]; ACTB (IntAct/BioGRID) [PMID 26496610, 29158164, 34079125, 35831314]; ACTC1 (BioGRID) [PMID 30890647]; ACTN4 (BioGRID) [PMID 35271311]; AHCY (IntAct) [PMID 28877994]; ANLN (IntAct/BioGRID) [PMID 26496610, 31586073, 33961781]; ARL8B (BioGRID) [PMID 35271311]; ATF2 (BIND) [PMID 15546613]; BAP1 (BioGRID) [PMID 35446349]; BMI1 (IntAct/BioGRID) [PMID 34316702]; BTF3 (BioGRID) [PMID 33644029]; CALCOCO2 (BioGRID) [PMID 30309841]; CALM1 (BioGRID) [PMID 15840729, 35271311]; CALM2 (BioGRID) [PMID 15840729, 35271311]; CALM3 (BioGRID) [PMID 15840729, 35271311]; CAPZA2 (IntAct/BioGRID) [PMID 26496610]; CAPZB (BioGRID) [PMID 35271311]; CBY1 (IntAct/BioGRID) [PMID 27173435]; CCDC8 (BioGRID) [PMID 24711643]; CCNF (BioGRID) [PMID 33729478]; CDC5L (IntAct/BioGRID) [PMID 20467437]; CDH1 (BioGRID) [PMID 25468996]; CDK2 (IntAct/BioGRID) [PMID 26496610]; CDK9 (BioGRID) [PMID 26209609]; CEBPB (BIND) [PMID 16054042].
LMO7 interacts with CEBPG (BIND) [PMID 16054042]; CENPA (IntAct/DIP) [PMID 20080577]; CEP128 (IntAct/BioGRID) [PMID 26638075]; CEP135 (IntAct/BioGRID) [PMID 26638075, 34079125]; CFTR (IntAct/BioGRID) [PMID 17110338, 26618866, 29924966, 36012204]; CHMP4B (BioGRID) [PMID 31586073]; CHMP4C (BioGRID) [PMID 31586073]; CIT (BioGRID) [PMID 31586073]; CNN3 (BioGRID) [PMID 35831314]; CNTRL (IntAct/BioGRID) [PMID 26638075]; CSNK1A1 (BioGRID) [PMID 27684187]; CTBP1 (IntAct) [PMID 31041561]; CTNNA1 (BioGRID) [PMID 34079125]; CTNNB1 (BioGRID) [PMID 27684187]; CTTN (IntAct) [PMID 28877994]; DAPK3 (BioGRID) [PMID 33767426]; DBN1 (IntAct/BioGRID) [PMID 26496610]; DDX17 (DIP) [PMID 20080577]; DDX39B (BioGRID) [PMID 27684187]; DDX3X (DIP) [PMID 20080577]; DDX5 (DIP) [PMID 20080577]; DOT1L (BioGRID) [PMID 35850772]; DSCR9 (IntAct) [PMID 35914814]; DSP (DIP) [PMID 20080577]; E2F1 (BIND) [PMID 11799067].
LMO7 interacts with E2F4 (BIND) [PMID 11799067, 15525513, 15782160]; EAPP (BioGRID) [PMID 33961781]; ECE2 (BioGRID) [PMID 33961781]; ECT2 (BioGRID) [PMID 31586073]; EEF1AKMT4 (BioGRID) [PMID 33961781]; EEF1AKMT4-ECE2 (BioGRID) [PMID 33961781]; EIF4A1 (DIP) [PMID 20080577]; EMD (BioGRID) [PMID 17067998, 17620012]; ERLEC1 (BioGRID) [PMID 33961781]; EZR (BioGRID) [PMID 34079125]; FANCD2 (BioGRID) [PMID 31180492]; FBP1 (BioGRID) [PMID 32041737]; FGD5 (BioGRID) [PMID 33762435]; FLNA (DIP) [PMID 20080577]; FMNL1 (BioGRID) [PMID 23182705]; FOS (BioGRID) [PMID 30586711]; FRMPD2 (BioGRID) [PMID 33961781]; FSCN1 (BioGRID) [PMID 31298480]; GLDC (BioGRID) [PMID 34244482]; GRB2 (IntAct) [PMID 12577067]; GTF2H5 (BioGRID) [PMID 33961781]; H1-1 (BioGRID) [PMID 35831314]; H1-5 (IntAct/BioGRID) [PMID 30021884]; H4C1 (BioGRID) [PMID 30804502]; H4C11 (BioGRID) [PMID 30804502].
LMO7 interacts with H4C12 (BioGRID) [PMID 30804502]; H4C13 (BioGRID) [PMID 30804502]; H4C14 (BioGRID) [PMID 30804502]; H4C15 (BioGRID) [PMID 30804502]; H4C16 (BioGRID) [PMID 30804502]; H4C2 (BioGRID) [PMID 30804502]; H4C3 (BioGRID) [PMID 30804502]; H4C4 (BioGRID) [PMID 30804502]; H4C5 (BioGRID) [PMID 30804502]; H4C6 (BioGRID) [PMID 30804502]; H4C8 (BioGRID) [PMID 30804502]; H4C9 (BioGRID) [PMID 30804502]; HDAC1 (BioGRID) [PMID 35831314]; HDAC4 (BioGRID) [PMID 27684187]; HDAC6 (BioGRID) [PMID 35676659]; HDLBP (BioGRID) [PMID 36244648]; HJURP (DIP) [PMID 20080577]; HLX (BioGRID) [PMID 33961781]; HNRNPR (BioGRID) [PMID 22939629]; HNRNPU (DIP) [PMID 20080577]; HSPA5 (BioGRID) [PMID 36042349]; IFNG (BioGRID) [PMID 33961781]; ILF3 (BioGRID) [PMID 22939629]; INS (BioGRID) [PMID 32457219]; IQGAP1 (IntAct/BioGRID) [PMID 26496610].
LMO7 interacts with ISG15 (BioGRID) [PMID 33024031]; JUN (BIND/BioGRID) [PMID 15546613, 30586711]; KCNJ15 (IntAct) [PMID 31585087]; KCTD3 (IntAct/BioGRID) [PMID 27173435]; KIF14 (BioGRID) [PMID 31586073]; KIF20A (BioGRID) [PMID 31586073]; KRAS (BioGRID) [PMID 27684187]; LRIG1 (IntAct) [PMID 30429017]; LRIG3 (IntAct/BioGRID) [PMID 30429017]; MAB21L2 (IntAct/BioGRID) [PMID 30833792]; MAD1L1 (BioGRID) [PMID 29158164]; MAP1LC3B (BioGRID) [PMID 31006538]; MAPRE1 (BioGRID) [PMID 34079125]; MAPRE3 (BioGRID) [PMID 34079125]; MDM2 (BioGRID) [PMID 21988832]; MEN1 (BioGRID) [PMID 35850772]; MIF (BioGRID) [PMID 35271311]; MYC (BIND/IntAct) [PMID 15944709, 21150319]; MYH9 (IntAct/BioGRID) [PMID 26496610, 35831314]; MYO18A (IntAct/BioGRID) [PMID 26496610]; MYO19 (IntAct/BioGRID) [PMID 26496610]; MYO1E (BioGRID) [PMID 35831314]; NACA (BioGRID) [PMID 30948508]; NAPA (IntAct) [PMID 28877994]; NAPG (IntAct) [PMID 28877994].
LMO7 interacts with NINL (IntAct/BioGRID) [PMID 26638075]; NONO (BioGRID) [PMID 31815296]; NPM1 (DIP) [PMID 20080577]; NRF1 (BIND) [PMID 15525513]; OCRL (IntAct) [PMID 25107275]; ODF2 (IntAct/BioGRID) [PMID 26638075]; OVOL2 (BioGRID) [PMID 33961781]; PARD3 (BioGRID) [PMID 34079125]; PARP1 (BioGRID) [PMID 35013556]; PEX14 (BioGRID) [PMID 34079125]; PHGDH (IntAct) [PMID 28877994]; PHLPP1 (BioGRID) [PMID 33397691]; PIAS1 (BioGRID) [PMID 34537242]; PINK1 (BioGRID) [PMID 31300519]; PKHD1 (BioGRID) [PMID 34079125]; PKM (IntAct/BioGRID) [PMID 21988832]; PLD1 (IntAct/BioGRID) [PMID 30021884]; PLEKHA7 (IntAct) [PMID 28877994]; POLR2A (BIND) [PMID 15899964]; PPP1CB (IntAct/BioGRID) [PMID 26496610]; PPP1CC (BioGRID) [PMID 30344098]; PRC1 (BioGRID) [PMID 31586073]; PRKDC (DIP) [PMID 20080577]; PRKN (BioGRID) [PMID 35256949]; RAB3IP (IntAct/BioGRID) [PMID 27173435].
LMO7 interacts with RAB40B (BioGRID) [PMID 33999101]; RAD18 (BioGRID) [PMID 27377895]; RAF1 (BioGRID) [PMID 36244648]; RANBP9 (BioGRID) [PMID 35833506]; RBBP4 (DIP) [PMID 20080577]; RBBP7 (DIP) [PMID 20080577]; RBL2 (BIND) [PMID 15525513]; RBM47 (BioGRID) [PMID 33961781]; RDX (BioGRID) [PMID 34079125]; RHOU (BioGRID) [PMID 26598620]; RNF2 (BioGRID) [PMID 24457600]; RNF38 (BioGRID) [PMID 35568845]; RNF4 (BioGRID) [PMID 32521226]; RNF6 (BioGRID) [PMID 27684187]; RNH1 (IntAct/BioGRID) [PMID 26496610]; RPA1 (BioGRID) [PMID 24332808]; RPA2 (BioGRID) [PMID 24332808]; RPA3 (BioGRID) [PMID 24332808]; RPN1 (IntAct) [PMID 28877994]; RPRD1B (IntAct) [PMID 28877994]; RPS25 (IntAct/BioGRID) [PMID 30021884]; RPSA (IntAct) [PMID 28877994]; RRBP1 (IntAct) [PMID 28877994]; RSPRY1 (IntAct) [PMID 28877994]; RUVBL1 (DIP) [PMID 20080577].
LMO7 interacts with RUVBL2 (DIP) [PMID 20080577]; S100P (BioGRID) [PMID 33961781]; SAFB (IntAct) [PMID 28877994]; SCARB2 (IntAct/BioGRID) [PMID 30833792]; SCRIB (BioGRID) [PMID 33961781]; SDC4 (IntAct) [PMID 28877994]; SEC13 (IntAct) [PMID 28877994]; SEC23A (IntAct) [PMID 28877994]; SEC23B (IntAct) [PMID 28877994]; SEC24C (IntAct) [PMID 28877994]; SEH1L (IntAct) [PMID 28877994]; SEMA7A (IntAct) [PMID 28877994]; SEPHS1 (IntAct) [PMID 28877994]; SEPTIN2 (IntAct) [PMID 28877994]; SEPTIN7 (IntAct) [PMID 28877994]; SEPTIN9 (BioGRID) [PMID 30975701, 34079125]; SERPINH1 (IntAct) [PMID 28877994]; SET (IntAct) [PMID 28877994]; SETD1A (IntAct) [PMID 28877994]; SF1 (IntAct) [PMID 28877994]; SFN (IntAct/BioGRID) [PMID 15778465]; SFPQ (IntAct/BioGRID) [PMID 26344197, 28877994]; SGF29 (IntAct) [PMID 28877994]; SGTA (IntAct) [PMID 28877994]; SH3GL1 (IntAct) [PMID 28877994].
LMO7 interacts with SH3KBP1 (IntAct) [PMID 28877994]; SHKBP1 (IntAct) [PMID 28877994]; SIPA1L3 (IntAct) [PMID 28877994]; SLBP (IntAct) [PMID 28877994]; SMN1 (IntAct) [PMID 28877994]; SMN2 (IntAct) [PMID 28877994]; SMTN (IntAct) [PMID 28877994]; SNRNP70 (IntAct) [PMID 28877994]; SNW1 (IntAct) [PMID 28877994]; SNX27 (BioGRID) [PMID 34315543]; SNX9 (IntAct) [PMID 28877994]; SORBS1 (IntAct) [PMID 28877994]; SORBS2 (IntAct) [PMID 28877994]; SP1 (BioGRID) [PMID 22266860]; SPINT1 (IntAct) [PMID 28877994]; SPTAN1 (IntAct/BioGRID) [PMID 28877994, 35831314]; SPTBN1 (IntAct) [PMID 28877994]; SQSTM1 (IntAct) [PMID 28877994]; SRC (IntAct) [PMID 28877994]; SRPK2 (BioGRID) [PMID 26167880]; SRRM2 (IntAct) [PMID 28877994]; SRRT (IntAct) [PMID 28877994]; SSR1 (IntAct) [PMID 28877994]; STAU1 (BioGRID) [PMID 36232890]; STING1 (BioGRID) [PMID 33767426].
LMO7 interacts with STOML2 (IntAct) [PMID 28877994]; STON2 (IntAct) [PMID 28877994]; SUMO2 (BioGRID) [PMID 32786267]; SWSAP1 (IntAct) [PMID 31665741]; SYNE3 (BioGRID) [PMID 34079125]; SYNPO (IntAct/BioGRID) [PMID 26496610]; SYTL5 (BioGRID) [PMID 33961781]; TAF1 (BIND) [PMID 15899964]; TBK1 (BioGRID) [PMID 33767426]; TCP11L2 (BioGRID) [PMID 33961781]; TES (BioGRID) [PMID 28378594]; TIPARP (BioGRID) [PMID 35439318]; TJP1 (BioGRID) [PMID 34079125]; TJP2 (BioGRID) [PMID 34079125]; TMOD1 (BioGRID) [PMID 34079125]; TRIM67 (BioGRID) [PMID 36215168]; TXNDC2 (BioGRID) [PMID 33961781]; UBAC2 (IntAct/HPRD) [PMID 16169070]; VASP (BioGRID) [PMID 34079125]; VIM (BioGRID) [PMID 34079125]; VIRMA (BioGRID) [PMID 29507755]; VPS33A (BioGRID) [PMID 29778605]; VPS33B (BioGRID) [PMID 29778605]; VPS35 (BioGRID) [PMID 35271311]; WDR5 (BioGRID) [PMID 33022573].
LMO7 interacts with WDR77 (BioGRID) [PMID 28977470]; XRCC5 (DIP) [PMID 20080577]; XRCC6 (DIP) [PMID 20080577]; YWHAB (IntAct/BioGRID) [PMID 24255178, 28514442, 33961781, 35271311, 36931259]; YWHAE (IntAct/BioGRID) [PMID 17979178, 23472066, 35271311, 36931259]; YWHAG (IntAct/BioGRID/HPRD) [PMID 15324660, 28514442, 33961781, 35271311, 36931259]; YWHAH (IntAct/BioGRID) [PMID 17979178, 28514442, 33961781, 35271311, 36931259]; YWHAQ (IntAct/BioGRID) [PMID 15161933, 35271311, 36931259]; YWHAZ (IntAct/BioGRID) [PMID 15161933, 35271311]; ZBTB18 (IntAct) [PMID 35800763]; ZDHHC23 (BioGRID) [PMID 33961781]; ZNF585A (BioGRID) [PMID 26496610]; ZRANB1 (BioGRID) [PMID 35944360]; ZYX (BioGRID) [PMID 34079125].
LMO7 is in a complex with ACTB (CORUM) [PMID 17620012]; BANF1 (CORUM) [PMID 17620012]; CNN3 (CORUM) [PMID 17620012]; CUL1 (IntAct) [PMID 14681455, 15520277, 33767426, 34445249]; EMD (CORUM) [PMID 17620012]; H1-1 (CORUM) [PMID 17620012]; H3C1 (CORUM) [PMID 17620012]; H3C10 (CORUM) [PMID 17620012]; H3C11 (CORUM) [PMID 17620012]; H3C12 (CORUM) [PMID 17620012]; H3C2 (CORUM) [PMID 17620012]; H3C3 (CORUM) [PMID 17620012]; H3C4 (CORUM) [PMID 17620012]; H3C6 (CORUM) [PMID 17620012]; H3C7 (CORUM) [PMID 17620012]; H3C8 (CORUM) [PMID 17620012]; HDAC1 (CORUM) [PMID 17620012]; HDAC3 (CORUM) [PMID 17620012]; MYH9 (CORUM) [PMID 17620012]; MYO1E (CORUM) [PMID 17620012]; RBL1 (CORUM) [PMID 17620012]; RBX1 (IntAct) [PMID 14681455, 15520277, 33767426, 34445249]; SIKE1 (CORUM) [PMID 17620012]; SKP1 (IntAct) [PMID 14681455, 15520277, 33767426, 34445249]; SPTAN1 (CORUM) [PMID 17620012].